# glycine metabolic process

Organism: Danio rerio
Source: Gene Ontology annotations
Aspect: biological process
Evidence codes: IEA electronic annotation

The chemical reactions and pathways involving glycine, aminoethanoic acid.

Genes annotated directly (1):
- gldc (glycine decarboxylase): involved in, IEA

Further genes annotated to more specific terms (1):
pnpo

Identifier: GO:0006544
Synonyms: glycine metabolism
Parent terms: is a proteinogenic amino acid metabolic process
Child terms with annotated genes: glycine biosynthetic process (1); glycine catabolic process (1)
